Organism: Mus musculus
Source: MSigDB 2026.2.Mm, Reactome pathways

Members (9):
- F11 (coagulation factor XI)
- F12 (coagulation factor XII (Hageman factor))
- F9 (coagulation factor IX)
- Gp1ba (glycoprotein 1b, alpha polypeptide)
- Gp1bb (glycoprotein Ib, beta polypeptide)
- Gp5 (glycoprotein 5 platelet)
- Gp9 (glycoprotein 9 platelet)
- Klkb1 (kallikrein B, plasma 1)
- Kng2 (kininogen 2)

Set: REACTOME_FXIIA_PKA_DEPENDENT_ACTIVATION_OF_COAGULATION_PATHWAY
FXIIa, PKa-dependent activation of coagulation pathway
Exact source: R-MMU-9935598
